# lupeol

Organism: Homo sapiens
Source: Harmonizome dataset CTD Gene-Chemical Interactions
Set type: chemical
Association: gene-chemical associations by manual literature curation
Measurement: association by literature curation

A pentacyclic triterpenoid that is lupane in which the hydrogen at the 3beta position is substituted by a hydroxy group. It occurs in the skin of lupin seeds, as well as in the latex of fig trees and of rubber plants. It is also found in many edible fruits and vegetables. (Chemical Entities of Biological Interest Ontology, CHEBI_6570)

Genes (12):
XDH, GSK3B, NES, PROM1, PTEN, CAT, CTNNB1, NANOG, SOX2, ABCG2, POU5F1, CRYZ

Link: http://ctdbase.org/detail.go?type=chem&acc=C010480
